# GKT136901

Organism: Homo sapiens
Source: Probes & Drugs

Targets (5):
- NOX3 (NADPH oxidase 3): biochemical pActivity 4.36
- CYBB (cytochrome b-245 beta chain): inhibitor; biochemical pActivity 5.82; cellular pActivity 5.82
- NOX4 (NADPH oxidase 4): inhibitor; biochemical pActivity 6.78; cellular pActivity 6.78
- NOX1 (NADPH oxidase 1): inhibitor; biochemical pActivity 6.8; cellular pActivity 6.78
- CYP3A4 (cytochrome P450 family 3 subfamily A member 4): biochemical pActivity 4.68
